Organism: Mus musculus
Source: miEAA, GO Annotations indirect mature

microRNAs (9):
mmu-miR-10a-5p, mmu-miR-10b-5p, mmu-miR-1195, mmu-miR-1927, mmu-miR-3089-5p, mmu-miR-339-5p, mmu-miR-340-5p, mmu-miR-706, mmu-miR-804

microRNA set: RQC complex (GO:1990112)
